# Metaphyseal Anadysplasia

Organism: Rattus norvegicus
Source: Rat Genome Database disease ontology annotations
Evidence codes: ISO sequence orthology

Genes annotated directly (2):
- Mmp9 (matrix metallopeptidase 9): ISO PMID:19615667
- Mmp13 (matrix metallopeptidase 13): ISO PMID:19615667; ISO from ClinVar PMID:25741868

Identifier: DOID:9001193
Synonyms: Early-onset regressive form of metaphyseal dysplasia
Parent terms: is a osteochondrodysplasia; is a Congenital Limb Deformities
Child terms with annotated genes: Metaphyseal Anadysplasia 1 (1); Metaphyseal Anadysplasia 2 (1)
